Organism: Mus musculus
Source: MSigDB 2026.2.Mm, GO biological process

Members (42):
- Atp6ap2 (ATPase, H+ transporting, lysosomal accessory protein 2)
- Tulp3 (TUB like protein 3)
- Hes3 (hes family bHLH transcription factor 3)
- Bmi1 (Bmi1 proto-oncogene, polycomb ring finger)
- Ift140 (intraflagellar transport 140)
- Sox17 (SRY (sex determining region Y)-box 17)
- Fkbp8 (FK506 binding protein 8)
- Tmem107 (transmembrane protein 107)
- Pax7 (paired box 7)
- Dsp (desmoplakin)
- Kif3a (kinesin family member 3A)
- En1 (engrailed 1)
- Wnt3a (WNT family member 3A)
- Pax6 (paired box 6)
- Ptch1 (patched 1)
- Hes1 (hes family bHLH transcription factor 1)
- Fgf8 (fibroblast growth factor 8)
- Wnt1 (WNT family member 1)
- Rnf220 (ring finger protein 220)
- Gli2 (GLI-Kruppel family member GLI2)
- Gsc (goosecoid homeobox)
- Shh (sonic hedgehog signaling molecule)
- Dzip1l (DAZ interacting protein 1-like)
- Kdm2b (lysine (K)-specific demethylase 2B)
- Traf3ip1
- Psen2 (presenilin 2)
- Bmp4 (bone morphogenetic protein 4)
- Gpr161 (G protein-coupled receptor 161)
- Smo (smoothened, frizzled class receptor)
- Ssbp3 (single-stranded DNA binding protein 3)
- Gas1 (growth arrest specific 1)
- Rab23 (RAB23, member RAS oncogene family)
- Tbc1d32 (TBC1 domain family, member 32)
- Arl13b (ADP-ribosylation factor-like 13B)
- Rpgrip1l (Rpgrip1-like)
- Foxa1 (forkhead box A1)
- Psen1 (presenilin 1)
- Lrp6 (low density lipoprotein receptor-related protein 6)
- Foxa2 (forkhead box A2)
- Gbx2 (gastrulation brain homeobox 2)
- Tctn1 (tectonic family member 1)
- Mnx1 (motor neuron and pancreas homeobox 1)

Gene set: GOBP_NEURAL_TUBE_PATTERNING
neural tube patterning
Exact source: GO:0021532
